TG(20:4(8Z,11Z,14Z,17Z)/14:0/22:5(7Z,10Z,13Z,16Z,19Z))
Homo sapiens, Harmonizome dataset HMDB Metabolites of Enzymes

Link: http://www.hmdb.ca/metabolites/HMDB55538
Set type: metabolite
Association: protein-metabolite associations by manual literature curation
Measurement: association by literature curation

Genes (34):
APOA1, APOA4, APOA5, APOB, APOC3, APOE, CD36, CEL, CES1, CETP, CPT1A, CPT1B, CPT2, DGAT1, DGAT2, LIPA, LIPC, LIPE, LIPF, LIPG, LPL, MGLL, MOGAT1, MOGAT2, MOGAT3,
MTTP, P4HB, PLB1, PNLIP, PNLIPRP1, PNLIPRP2, PNPLA3, PNPLA4, SLC27A1
